Cell type: Osteoclast, Bone
Species: Mus musculus
Database: CellMarker 2.0
Cell Ontology: CL:0000092
Papers: Comparison of bone and parathyroid hormone as stimulators of osteoclast development and activity in calvarial cell cultures from normal and osteopetrotic (mi/mi) mice. Journal of cellular physiology 1990 (PMID 2211836) | A morphologic study of osteoclasts isolated from osteopetrotic microphthalmic (mi/mi) mouse and human fetal long bones using an instrument permitting combination of light and scanning electron microscopy. Bone 1988 (PMID 3408596) | Detection of gelatinase B expression reveals osteoclastic bone resorption as a feature of early calvarial bone development. Bone 1998 (PMID 9430236) | Osteoclast-like cells in murine collagen induced arthritis. The Journal of rheumatology 1998 (PMID 9632079) | Localisation of matrix metalloproteinases and TIMP-2 in resorbing mouse bone. Cell and tissue research 2000 (PMID 10772252) | Quantitative analysis of osteoclast-specific gene markers stimulated by lipopolysaccharide. Journal of endodontics 2006 (PMID 16861073) | Cholesterol-sensing receptors, liver X receptor alpha and beta, have novel and distinct roles in osteoclast differentiation and activation. Journal of bone and mineral research : the official journal of the American 2006 (PMID 16869726) | Cloning and characterization of osteoclast precursors from the RAW264.7 cell line. In vitro cellular & developmental biology. Animal 2006 (PMID 16948499)
Tissue: Bone
Condition: normal

Marker genes (17):
- Acp5 (acid phosphatase 5, tartrate resistant): experiment (PMID 26684711)
- Atp6v0d2 (ATPase, H+ transporting, lysosomal V0 subunit D2): experiment (PMID 31907410)
- Atp6v1b1 (ATPase, H+ transporting, lysosomal V1 subunit B1): reported as Vpp3; experiment (PMID 30936475, 31907410)
- Casr (calcium-sensing receptor): experiment (PMID 25148040)
- CTR: experiment (PMID 16861073, 20728438, 21784849, 22960876, 23611776, 25458701, 25998451, 26684711, 29218100, 29442051)
- Ctsk (cathepsin K): experiment (PMID 31907410)
- Dcstamp (dendrocyte expressed seven transmembrane protein): reported as DC-STAMP; experiment (PMID 22865292, 31907410)
- Fos (Fos proto-oncogene, AP-1 transcription factor subunit): experiment (PMID 25666350, 28605877)
- Mmp9 (matrix metallopeptidase 9): reported as MMP-9; experiment (PMID 22960876, 25619121, 31907410)
- MMPs: experiment (PMID 35283289)
- Nfatc1 (nuclear factor of activated T cells, cytoplasmic, calcineurin dependent 1): experiment (PMID 22865292, 25619121, 26113650, 26138525, 28605877)
- Ocstamp (osteoclast stimulatory transmembrane protein): experiment (PMID 31907410)
- Oscar (osteoclast associated receptor): experiment (PMID 21784849, 22865292, 26113650, 28605877)
- Runx2 (runt related transcription factor 2): experiment (PMID 25619121)
- Spp1 (secreted phosphoprotein 1): experiment (PMID 34880220)
- Ssr4 (signal sequence receptor, delta): reported as Trap; experiment (PMID 33811248)
- Tnfrsf11a (tumor necrosis factor receptor superfamily, member 11a, NFKB activator): experiment (PMID 25666350)
